microRNA set: KRTAP5-AS1
Species: Homo sapiens
Database: miEAA, NPInter mature

microRNAs (5):
- hsa-miR-127-5p
- hsa-miR-1306-3p
- hsa-miR-145-3p
- hsa-miR-216a-3p
- hsa-miR-5195-3p
